basement membrane collagen trimer
Homo sapiens, Harmonizome dataset COMPARTMENTS Curated Protein Localization Evidence Scores

Any collagen timer that is part of a basement membrane. (Gene Ontology, GO_0098651)

Set type: cellular component
Association: protein-cellular component associations by integrating evidence from manual literature curation
Measurement: association by literature curation

Genes (8):
- COL15A1 (collagen type XV alpha 1 chain)
- COL4A6 (collagen type IV alpha 6 chain)
- COL4A4 (collagen type IV alpha 4 chain)
- COL4A3 (collagen type IV alpha 3 chain)
- COL4A2 (collagen type IV alpha 2 chain)
- COL8A1 (collagen type VIII alpha 1 chain)
- COL4A5 (collagen type IV alpha 5 chain)
- COL4A1 (collagen type IV alpha 1 chain)
